# CREST syndrome

Organism: Caenorhabditis elegans
Source: Alliance of Genome Resources disease annotations
Evidence codes: IEA electronic annotation

A syndrome characterized by calcinosis, Raynaud's phenomeno, esophageal dysmotility, sclerodactyly and telangiectasia.

Associated genes (1):
- mua-3 (Transmembrane cell adhesion receptor mua-3): implicated via orthology, IEA based on FBN1 (Hsa)

Identifier: DOID:0060218
Synonyms: Calcinosis, Raynaud's phenomenon, Esophageal dismobility, Sclerodactyly, Telangiectasia Syndrome; Calcinosis Raynaud Phenomenon Sclerodactyly Telangiectasia; CREST syndromes; CRST Syndrome; CRST syndromes
Parent terms: is a Raynaud disease; is a telangiectasis; is a limited scleroderma; is a calcinosis; is a syndrome; is a dyskinesia of esophagus
